microRNA set: mir-1260a
Organism: Homo sapiens
Source: miEAA, miRBase Family precursor

microRNAs (1):
- hsa-mir-1260a
